Organism: Mus musculus
Source: Alliance of Genome Resources curated wild-type expression (part 4 of 5)
Aspect: anatomical structure
Further genes annotated only to more specific terms: 399

Genes expressed here, continued:
- Bnip3l: (TS22, RNA in situ) PMID:14681479
- Arhgef15: (TS28, knock-in reporter) PMID:24194600
- Yars1: (TS22, RNA in situ) PMID:14681479
- Antkmt: (TS28, knock-in reporter) PMID:24194600
- Perp: (TS28, western) PMID:15797384
- Ddc: (TS22, RNA in situ) PMID:14681479
- Ranbp2: (TS28, knock-in reporter) PMID:24194600
- Fat3: (TS28, RT-PCR) PMID:31202927
- Ripk4: (TS22, RNA in situ) PMID:12466854
- Naip1: (TS28, RT-PCR); (TS21, RNA in situ) PMID:11930148
- Cntf: (TS22, RNA in situ) PMID:14681479; (TS22, RNA in situ) PMID:17953485; 1 more
- Rgs2: (TS28, RT-PCR)
- Nudc: (TS22, RNA in situ) PMID:14681479
- Pdgfb: (TS22, immunohistochemistry) PMID:7649812
- Itga4: (TS28, RT-PCR); (TS22, RNA in situ) PMID:14681479; 2 more
- Pcdhg: (TS22, RNA in situ) PMID:14681479
- Crb1: (TS22, RNA in situ) PMID:14681479
- Ces2g: (TS22, RNA in situ) PMID:14681479
- Thtpa: (TS22, RNA in situ) PMID:14681479
- Dgat2: (TS22, RNA in situ) PMID:14681479
- Hars1: (TS28, RT-PCR); (TS22, RNA in situ) PMID:14681479
- Fgf23: (TS21, RT-PCR) PMID:26748348; (TS20, RT-PCR) PMID:26748348; 2 more
- Dnajc16: (TS22, RNA in situ) PMID:14681479
- Mkln1: (TS20, RNA in situ) PMID:17049906; (TS22, RNA in situ) PMID:17049906
- Krtap9-3: (TS28, RT-PCR) PMID:15454262; (TS26, RT-PCR) PMID:15454262; 1 more
- Cox6a2: (TS22, RNA in situ) PMID:14681479; (TS23, RNA in situ) PMID:21267068; 1 more
- Cp: (TS28, RT-PCR)
- Elf5: (TS28, northern) PMID:9840936
- Esrra: (TS28, RT-PCR)
- Fgfr4: (TS22, RNA in situ) PMID:14681479
- Pgam1 (phosphoglycerate mutase 1): (TS22, RNA in situ) PMID:17626619; (TS22, RNA in situ) PMID:14681479
- Fgf8: (TS22, RNA in situ) PMID:14681479; (TS22, RT-PCR) PMID:26748348; 3 more
- Bcat1 (branched chain aminotransferase 1, cytosolic): (TS23, RNA in situ) PMID:21267068
- Plcg2: (TS22, RNA in situ) PMID:14681479
- Eef1a2: (TS28, RT-PCR)
- Dll1: (TS22, RNA in situ) PMID:14681479; (TS21, knock-in reporter) PMID:10473134
- Rara: (TS28, RT-PCR); (TS22, RNA in situ) PMID:14681479
- Krt1: (TS23, RT-PCR) PMID:15454262; (TS26, RT-PCR) PMID:15454262
- Dlx1: (TS22, RNA in situ) PMID:14681479
- Extl3: (TS22, RNA in situ) PMID:14681479
- Noc2l: (TS28, RT-PCR) PMID:16322561
- Mir130a: (TS20, RNA in situ) PMID:27471470
- Nog: (TS21, immunohistochemistry) PMID:25704602; (TS21, RNA in situ) PMID:19341725; 4 more
- Ube2g1: (TS28, knock-in reporter) PMID:24194600
- Tubb6: (TS23, RNA in situ) PMID:21267068
- Fndc3b: (TS28, knock-in reporter) PMID:24194600
- Gemin2: (TS19, RT-PCR) PMID:19998061; (TS20, RT-PCR) PMID:19998061
- Morn4: (TS23, RNA in situ) PMID:21267068
- Atp1b1: (TS22, RNA in situ) PMID:14681479
- Alx3: (TS22, RNA in situ) PMID:14681479
- Zfp354a: (TS28, RT-PCR)
- Sucla2: (TS22, RNA in situ) PMID:17626619; (TS22, RNA in situ) PMID:14681479
- Capn7: (TS28, RT-PCR)
- Cdkn2c: (TS22, RNA in situ) PMID:14681479
- Mir23b (microRNA 23b): (TS20, RNA in situ) PMID:27471470
- Rida: (TS28, RT-PCR)
- Cdon: (TS19, RNA in situ) PMID:10974670; (TS23, RNA in situ) PMID:10974670; 1 more
- Pak4 (p21 (RAC1) activated kinase 4): (TS22, RNA in situ) PMID:14681479
- Wnt11: (TS28, RT-PCR); (TS28, knock-in reporter) PMID:24194600; 1 more
- Mecp2 (methyl CpG binding protein 2): (TS22, RNA in situ) PMID:14681479; (TS22, RNA in situ) PMID:15780747
- Dio3os: (TS27, RT-PCR) PMID:16309881
- Exoc6: (TS23, RNA in situ) PMID:21267068
- B3galnt1: (TS28, RT-PCR)
- Cdk4: (TS22, RNA in situ) PMID:14681479
- Camk2b: (TS28, RT-PCR)
- Psen1: (TS28, RT-PCR); (TS28, knock-in reporter) PMID:24194600
- Dusp6: (TS21, RNA in situ) PMID:11960712; (TS23, RNA in situ) PMID:21267068
- Srgap3: (TS22, RNA in situ) PMID:14681479
- Smc2: (TS28, RT-PCR); (TS22, RNA in situ) PMID:14681479
- Lamc1: (TS20, RNA in situ) PMID:8359228; (TS22, RNA in situ) PMID:14681479; 1 more
- Ptgir: (TS28, RT-PCR)
- Fzd5 (frizzled class receptor 5): (TS28, knock-in reporter) PMID:24194600
- Ptger1: (TS28, RT-PCR)
- Rasd1: (TS28, knock-in reporter) PMID:24194600
- Bad: (TS28, RT-PCR)
- Mbnl2: (TS24, RNA in situ) PMID:12915312
- Ptk6: (TS28, northern) PMID:7838533
- Calcb (calcitonin-related polypeptide, beta): (TS28, knock-in reporter) PMID:24194600; (TS22, RNA in situ) PMID:14681479
- Calhm1: (TS28, knock-in reporter) PMID:24194600
- Rars1: (TS22, RNA in situ) PMID:14681479
- Rmp64: (TS28, knock-in reporter) PMID:24194600
- Sv2a: (TS22, RNA in situ) PMID:14681479
- Ppp2r5b: (TS23, RNA in situ) PMID:21267068
- Sox2: (TS21, knock-in reporter) PMID:17015430; (TS27, immunohistochemistry) PMID:17015430; 2 more
- Atp6v0a1: (TS22, RNA in situ) PMID:14681479
- Tssc4: (TS27, RT-PCR) PMID:10915772
- Scg3: (TS28, RT-PCR)
- Tmod3: (TS22, RNA in situ) PMID:14681479
- Ttc3: (TS22, RNA in situ) PMID:10473140; (TS22, RNA in situ) PMID:14681479
- Mafg: (TS22, RNA in situ) PMID:14681479
- Lmcd1 (LIM and cysteine-rich domains 1): (TS23, RNA in situ) PMID:21267068
- Grik2: (TS23, RNA in situ) PMID:21267068
- Nmral1: (TS28, knock-in reporter) PMID:24194600
- Pou2f3: (TS28, knock-in reporter) PMID:24194600
- Pde3a: (TS22, RNA in situ) PMID:14681479
- Cyren: (TS28, knock-in reporter) PMID:24194600
- Cacng4 (calcium channel, voltage-dependent, gamma subunit 4): (TS28, RT-PCR); (TS28, knock-in reporter)
- Kcnma1: (TS28, RT-PCR)
- Kdm1b: (TS22, RNA in situ) PMID:14681479
- Gas1: (TS22, RNA in situ) PMID:14681479; (TS28, RT-PCR)
- H2-T22: (TS23, RNA in situ) PMID:21267068
- Rnase1: (TS28, RT-PCR)
- Ddx3x: (TS28, RT-PCR); (TS22, RNA in situ) PMID:14681479
- Islr2: (TS22, RNA in situ) PMID:14681479
- Pbx3: (TS28, RT-PCR) PMID:11335119
- Zzef1: (TS28, knock-in reporter) PMID:24194600
- Tgfbr1: (TS28, RT-PCR)
- Gstt2: (TS28, RT-PCR)
- Fgf18: (TS22, RT-PCR) PMID:26748348; (TS19, RNA in situ) PMID:33034111; 7 more
- Tcea3: (TS23, RT-PCR) PMID:17904117
- Os9 (amplified in osteosarcoma): (TS22, RNA in situ) PMID:14681479
- Slc22a15: (TS22, RNA in situ) PMID:14681479
- Adamts4: (TS28, RT-PCR)
- Tcof1: (TS28, RT-PCR) PMID:9158147
- Rnf10: (TS28, knock-in reporter) PMID:24194600
- Fam20c: (TS28, knock-in reporter) PMID:24194600
- Ncf1: (TS22, RNA in situ) PMID:14681479
- Acadl: (TS22, RNA in situ) PMID:14681479
- Dld: (TS22, RNA in situ) PMID:14681479; (TS22, RNA in situ) PMID:17626619
- Galk1: (TS22, RNA in situ) PMID:14681479
- Sat1: (TS22, RNA in situ) PMID:14681479
- Fndc5: (TS21, RNA in situ) PMID:12112469
- Pde4b: (TS22, RNA in situ) PMID:14681479
- Rnf31: (TS28, knock-in reporter) PMID:24194600
- Pitx1: (TS21, RNA in situ) PMID:9226452; (TS21, RNA in situ) PMID:9186059; 4 more
- Mmp15: (TS22, RNA in situ) PMID:14681479
- Cbr3: (TS22, RNA in situ) PMID:12466854; (TS22, RNA in situ) PMID:14681479
- Krt8: (TS26, immunohistochemistry) PMID:19363153
- Rgs4: (TS28, RT-PCR)
- Edn2: (TS28, knock-in reporter) PMID:24194600
- Tnfrsf18: (TS28, knock-in reporter) PMID:24194600
- Cdh10: (TS22, RNA in situ) PMID:14681479
- Tesk2: (TS22, RNA in situ) PMID:14681479
- Eci2: (TS22, RNA in situ) PMID:14681479; (TS28, knock-in reporter) PMID:24194600
- Slc38a10: (TS22, RNA in situ) PMID:14681479
- Gjb2: (TS21, knock-in reporter) PMID:14686892; (TS22, RNA in situ) PMID:14681479
- Gpt: (TS28, knock-in reporter) PMID:24194600
- Nnt: (TS22, RNA in situ) PMID:14681479
- Fgf21: (TS19, RT-PCR) PMID:26748348; (TS20, RT-PCR) PMID:26748348; 2 more
- Suclg1: (TS22, RNA in situ) PMID:14681479; (TS22, RNA in situ) PMID:17626619
- Phox2b: (TS22, RNA in situ) PMID:14681479
- Col11a1: (TS26, RT-PCR) PMID:11246003; (TS26, RT-PCR) PMID:9582436; 1 more
- Avpr1b: (TS28, RT-PCR)
- Chd2: (TS22, RNA in situ) PMID:14681479; (TS22, RNA in situ) PMID:30277262
- Wnt5a: (TS28, RT-PCR); (TS21, western) PMID:22024319; 6 more
- Map2k4: (TS22, RNA in situ) PMID:14681479
- Ldha: (TS22, RNA in situ) PMID:14681479
- Prdx2: (TS22, RNA in situ) PMID:14681479; (TS28, RT-PCR)
- Plcb3: (TS22, RNA in situ) PMID:14681479
- Wnt9a: (TS22, RNA in situ) PMID:14681479
- Vegfa: (TS20, RT-PCR) PMID:25978185; (TS24, immunohistochemistry) PMID:41015105; 4 more
- Dtymk: (TS22, RNA in situ) PMID:14681479
- Tpp1: (TS28, RT-PCR)
- Slc19a1: (TS22, RNA in situ) PMID:12466854; (TS22, RNA in situ) PMID:14681479
- Camta2 (calmodulin binding transcription activator 2): (TS28, knock-in reporter) PMID:24194600
- Nrcam: (TS22, RNA in situ) PMID:14681479
- Plcg1: (TS28, RT-PCR)
- Cap2: (TS23, RNA in situ) PMID:21267068
- Cdk14: (TS22, RNA in situ) PMID:14681479
- Myl6 (myosin, light polypeptide 6, alkali, smooth muscle and non-muscle): (TS28, RT-PCR)
- Ramp3: (TS23, RNA in situ) PMID:21267068
- Loricrin (loricrin cornified envelope precursor protein): (TS27, RT-PCR) PMID:27287879; (TS28, knock-in reporter) PMID:24194600
- Macroh2a1: (TS22, RNA in situ) PMID:14681479
- Melk: (TS22, RNA in situ) PMID:14681479
- Tgfbr2: (TS23, RNA in situ) PMID:8541216
- Rras2: (TS28, RT-PCR) PMID:22535521
- Id2: (TS20, RNA in situ) PMID:7637581
- Itga3: (TS22, RNA in situ) PMID:14681479
- Fabp3: (TS22, RNA in situ) PMID:14681479; (TS28, RT-PCR)
- Prkar1b: (TS23, RNA in situ) PMID:21267068
- Meg3 (maternally expressed 3): (TS26, RT-PCR) PMID:17959172; (TS27, RT-PCR) PMID:19264764; 1 more
- Krt2: (TS23, RT-PCR) PMID:15454262; (TS26, RT-PCR) PMID:15454262
- Kifc1: (TS22, RNA in situ) PMID:14681479
- Sema3c: (TS22, RNA in situ) PMID:14681479
- Fgfrl1: (TS23, RT-PCR) PMID:17904117; (TS23, RNA in situ) PMID:17904117; 1 more
- Gabpa: (TS28, RT-PCR) PMID:15656975; (TS22, RNA in situ) PMID:12466854; 2 more
- Cyp26b1: (TS19, RNA in situ) PMID:22972661; (TS20, RNA in situ) PMID:22972661; 1 more
- Ezr: (TS22, RNA in situ) PMID:14681479; (TS28, RT-PCR)
- Eya2: (TS19, RNA in situ) PMID:9006082
- Shisa2: (TS20, RNA in situ) PMID:17481602
- Ide: (TS22, RNA in situ) PMID:14681479
- Mau2: (TS22, RNA in situ) PMID:14681479
- Ezh2: (TS28, RT-PCR)
- Mcam: (TS28, knock-in reporter) PMID:24194600
- Ugt1a6b: (TS22, RNA in situ) PMID:14681479
- Tenm3: (TS22, RNA in situ) PMID:14681479
- Tmem131l: (TS22, RNA in situ) PMID:17953485; (TS22, RNA in situ) PMID:14681479
- Tacc3: (TS25, RNA in situ) PMID:11025203; (TS21, RNA in situ) PMID:11025203
- Atcay (ATCAY kinesin light chain interacting caytaxin): (TS23, RNA in situ) PMID:21267068
- Pak1: (TS22, RNA in situ) PMID:14681479
- Hsd17b10: (TS22, RNA in situ) PMID:14681479
- Spint1: (TS28, RT-PCR) PMID:20152175
- Lmbr1: (TS28, RT-PCR)
- Lrp5: (TS22, RNA in situ) PMID:17953485; (TS28, RT-PCR)
- Mymk: (TS27, RT-PCR) PMID:23868259; (TS28, knock-in reporter) PMID:23868259; 5 more
- C9orf72: (TS28, knock-in reporter) PMID:24194600
- Lhx3: (TS22, RNA in situ) PMID:14681479
- Dyrk1a: (TS28, western) PMID:9878567; (TS22, RNA in situ) PMID:12466854
- Nek6: (TS22, RNA in situ) PMID:14681479
- Igfbp7: (TS28, RT-PCR)
- Cacna1h: (TS20, RNA in situ) PMID:12060068; (TS23, RNA in situ) PMID:12060068
- Med23: (TS26, RT-PCR) PMID:38690566; (TS28, RT-PCR) PMID:38690566; 1 more
- Fgf20 (fibroblast growth factor 20): (TS20, RT-PCR) PMID:26748348; (TS22, RT-PCR) PMID:26748348; 2 more
- Arhgap11a (Rho GTPase activating protein 11A): (TS22, RNA in situ) PMID:14681479
- Fgf11: (TS22, RNA in situ) PMID:14681479; (TS20, RT-PCR) PMID:26748348; 4 more
- Rnf186: (TS28, knock-in reporter) PMID:24194600
- Cst9: (TS28, knock-in reporter) PMID:24194600
- Tubb2b: (TS28, RT-PCR) PMID:26105993
- Dock11: (TS28, knock-in reporter) PMID:24194600
- Gal: (TS22, immunohistochemistry) PMID:19263439; (TS21, immunohistochemistry) PMID:19263439; 1 more
- Kif5a: (TS22, RNA in situ) PMID:14681479
- Tcf7l1: (TS22, RNA in situ) PMID:14681479
- Hagh: (TS22, RNA in situ) PMID:14681479
- Adipoq: (TS28, knock-in reporter) PMID:24194600
- Myb: (TS22, RNA in situ) PMID:14681479
- Sema6c: (TS28, RT-PCR)
- Pcdh17: (TS22, RNA in situ) PMID:14681479
- Pon1 (paraoxonase 1): (TS28, RT-PCR)
- Kif2c: (TS23, RNA in situ) PMID:21267068; (TS28, knock-in reporter) PMID:24194600
- Golga7: (TS28, knock-in reporter) PMID:24194600
- Pgam2: (TS22, RNA in situ) PMID:17626619; (TS22, RNA in situ) PMID:14681479
- Adgre5: (TS28, RT-PCR)
- Epha5: (TS22, RNA in situ) PMID:26941654
- Gm20186: (TS22, RNA in situ) PMID:14681479
- Apba2: (TS22, RNA in situ) PMID:14681479
- Krt84: (TS26, RT-PCR) PMID:15454262; (TS28, RT-PCR) PMID:15454262; 1 more
- Ccnc: (TS26, RT-PCR) PMID:38690566; (TS28, RT-PCR) PMID:38690566; 1 more
- Mcm8: (TS23, RNA in situ) PMID:21267068
- Myog: (TS21, RT-PCR) PMID:10669094; (TS21, RT-PCR) PMID:23868259; 11 more
- Tubb4a: (TS28, RT-PCR); (TS22, RNA in situ) PMID:14681479
- Igf2bp1: (TS22, knock-in reporter) PMID:15121863; (TS20, knock-in reporter) PMID:15121863
- Slc35g2: (TS23, RNA in situ) PMID:21267068
- Cnih1 (cornichon family AMPA receptor auxiliary protein 1): (TS22, RNA in situ) PMID:14681479
- Csf3r: (TS28, knock-in reporter) PMID:24194600
- Gsto1 (glutathione S-transferase omega 1): (TS22, RNA in situ) PMID:14681479
- Fbp2: (TS28, RT-PCR)
- Ift70a2: (TS28, knock-in reporter) PMID:24194600
- Ndufs2: (TS22, RNA in situ) PMID:14681479
- Oxtr: (TS28, knock-in reporter) PMID:24194600
- B3gnt2: (TS28, RT-PCR)
- Ptprs: (TS28, knock-in reporter) PMID:24194600
- Dusp1: (TS22, RNA in situ) PMID:14681479; (TS23, RNA in situ) PMID:21267068
- Tceal6: (TS23, RNA in situ) PMID:21267068
- Pkig: (TS23, RNA in situ) PMID:21267068
- Slc35b4: (TS28, knock-in reporter) PMID:24194600
- Pank1: (TS22, RNA in situ) PMID:14681479
- Krt10: (TS28, RT-PCR) PMID:15454262; (TS26, RT-PCR) PMID:15454262; 1 more
- Arid1b: (TS22, RNA in situ) PMID:14681479
- Arnt2: (TS23, RNA in situ) PMID:12502753; (TS25, RNA in situ) PMID:12502753; 2 more
- Hand2: (TS22, knock-in reporter) PMID:38703044; (TS21, RNA in situ) PMID:19341725; 7 more
- Map2k6: (TS22, RNA in situ) PMID:14681479; (TS28, RT-PCR)
- Gad1: (TS28, RT-PCR)
- Pum2: (TS28, knock-in reporter) PMID:24194600
- Bcl6: (TS28, RT-PCR)
- Ripply3: (TS22, RNA in situ) PMID:12466854
- Clock: (TS22, RNA in situ) PMID:14681479
- Ubash3a: (TS22, RNA in situ) PMID:12466854
- Trpm5: (TS28, RT-PCR); (TS27, RT-PCR) PMID:10915772
- Nfe2l2: (TS22, RNA in situ) PMID:14681479
- B830012L14Rik: (TS23, RNA in situ) PMID:21706278; (TS28, northern) PMID:21706278; 2 more
- H2-DMa: (TS28, RT-PCR)
- Smc4: (TS22, RNA in situ) PMID:14681479
- Ap2m1: (TS22, RNA in situ) PMID:14681479
- Cep250: (TS28, RT-PCR)
- Sugt1: (TS28, knock-in reporter) PMID:24194600
- Cpxm1: (TS22, RNA in situ) PMID:14681479
- Dpysl4: (TS22, RNA in situ) PMID:14681479
- Sim2: (TS22, RNA in situ) PMID:12466854; (TS22, RNA in situ) PMID:14681479; 3 more
- Ssbp2: (TS28, knock-in reporter) PMID:24194600
- Gsk3b: (TS28, RT-PCR)
- Mir337: (TS27, RT-PCR) PMID:19264764
- Cdh13: (TS22, RNA in situ) PMID:17953485; (TS22, RNA in situ) PMID:14681479
- Lypd6: (TS28, knock-in reporter) PMID:24194600
- Myl4: (TS28, RT-PCR)
- Sulf1: (TS20, RNA in situ) PMID:17593974
- Hpgds: (TS22, RNA in situ) PMID:14681479
- Gjc1: (TS28, knock-in reporter) PMID:24194600
- Elf2: (TS22, RNA in situ) PMID:14681479
- Cd40: (TS28, RT-PCR)
- Plagl1: (TS21, RT-PCR) PMID:10936046; (TS20, RNA in situ) PMID:15888726; 1 more
- Pbk: (TS22, RNA in situ) PMID:14681479
- Ddrgk1: (TS28, knock-in reporter) PMID:24194600
- Col5a1 (collagen, type V, alpha 1): (TS26, northern) PMID:9582436; (TS26, RT-PCR) PMID:9582436
- Lama4: (TS28, knock-in reporter) PMID:24194600
- Galnt7 (polypeptide N-acetylgalactosaminyltransferase 7): (TS22, RNA in situ) PMID:14681479
- Acot7: (TS22, RNA in situ) PMID:14681479
- Atp5mc2: (TS22, RNA in situ) PMID:14681479
- Nwd2 (NACHT and WD repeat domain containing 2): (TS23, RNA in situ) PMID:21267068
- Dpysl2: (TS22, RNA in situ) PMID:14681479
- Fasl: (TS28, RT-PCR)
- Rbp1: (TS20, RNA in situ) PMID:1966045
- Tnni1: (TS23, RNA in situ) PMID:21267068
- Npepps: (TS22, RNA in situ) PMID:14681479
- Trip6 (thyroid hormone receptor interactor 6): (TS24, RNA in situ) PMID:10826496
- Podxl2: (TS22, RNA in situ) PMID:15953540
- Abi3bp: (TS28, knock-in reporter) PMID:24194600
- Zfp106: (TS28, RT-PCR) PMID:27418600
- Zfp804a: (TS23, RNA in situ) PMID:21267068
- Krtap12-1: (TS22, RNA in situ) PMID:14681479
- Cd38: (TS22, RNA in situ) PMID:14681479; (TS28, RT-PCR)
- Acad8: (TS22, RNA in situ) PMID:14681479
- Bambi: (TS22, RNA in situ) PMID:14681479; (TS28, knock-in reporter) PMID:24194600
- Klf14: (TS28, knock-in reporter) PMID:24194600
- Osr1: (TS23, RNA in situ) PMID:21267068; (TS21, RNA in situ) PMID:19389375
- Mtnr1b: (TS28, knock-in reporter) PMID:24194600
- Gpx7: (TS22, RNA in situ) PMID:14681479
- Stmn2: (TS23, RNA in situ) PMID:21267068
- Thbs1: (TS28, knock-in reporter) PMID:24194600
- Zfp24: (TS21, RNA in situ) PMID:18096443
- Nkx2-1: (TS22, RNA in situ) PMID:14681479
- Ahcy: (TS22, RNA in situ) PMID:14681479
- Gpbar1: (TS28, knock-in reporter) PMID:24194600
- Srms: (TS28, RT-PCR)
- Uox: (TS22, RNA in situ) PMID:14681479
- Gm26922: (TS27, northern) PMID:19264764
- Ednrb: (TS23, RNA in situ) PMID:21267068
- Nrip3: (TS23, RNA in situ) PMID:21267068
- Prkcd: (TS21, immunohistochemistry) PMID:23305608; (TS28, RT-PCR)
- Itgam: (TS28, immunohistochemistry) PMID:23499552
- Hif1a (hypoxia inducible factor 1, alpha subunit): (TS28, RNase protection) PMID:9558407; (TS28, RT-PCR) PMID:9558407
- Pcsk5: (TS22, RNA in situ) PMID:16354705
- Ilrun: (TS28, knock-in reporter) PMID:24194600
- Cnih2: (TS22, RNA in situ) PMID:14681479
- Sgpl1: (TS28, knock-in reporter) PMID:24194600
- Cars1: (TS22, RNA in situ) PMID:14681479
- Wnt3: (TS28, RT-PCR)
- Ptger3: (TS28, RT-PCR)
- Pcsk6: (TS20, RNA in situ) PMID:9291583
- Apoe: (TS28, RT-PCR); (TS22, RNA in situ) PMID:14681479
- Fadd: (TS28, RT-PCR)
- B3galt5: (TS28, RT-PCR)
- Yy2 (Yy2 transcription factor): (TS28, RT-PCR) PMID:27791185
- Galnt4: (TS24, RNA in situ) PMID:11159923; (TS22, RNA in situ) PMID:11159923; 1 more
- Tor1b: (TS25, western) PMID:20015956
- Nrtn: (TS22, RNA in situ) PMID:14681479
- Agk: (TS22, RNA in situ) PMID:14681479
- Tph1: (TS27, immunohistochemistry) PMID:16989820; (TS21, RT-PCR) PMID:16989820
- Mir154 (microRNA 154): (TS27, RT-PCR) PMID:19264764
- Chrne: (TS25, RT-PCR) PMID:11926244; (TS27, RT-PCR) PMID:11926244; 1 more
- Cilp: (TS23, RNA in situ) PMID:21267068
- Wls: (TS22, RNA in situ) PMID:20549736; (TS22, immunohistochemistry) PMID:20549736; 2 more
- Itgb2: (TS28, RT-PCR)
- Tnnt2: (TS21, RNA in situ) PMID:11331973; (TS24, RNA in situ) PMID:11331973; 1 more
- Rbm4: (TS22, RNA in situ) PMID:14681479
- Gpam: (TS22, RNA in situ) PMID:14681479
- Hmox1: (TS22, RNA in situ) PMID:14681479; (TS20, immunohistochemistry) PMID:37480265; 1 more
- Rai1: (TS28, knock-in reporter) PMID:17517686
- Wnk1: (TS22, RNA in situ) PMID:14681479
- Ppp2r2b: (TS23, RNA in situ) PMID:21267068
- Sptlc2: (TS22, RNA in situ) PMID:14681479
- Ms4a3: (TS28, knock-in reporter) PMID:24194600
- Cox7a2l: (TS22, RNA in situ) PMID:14681479
- Cat: (TS22, RNA in situ) PMID:14681479
- Pura (purine rich element binding protein A): (TS22, RNA in situ) PMID:14681479
- Phlda1: (TS23, RNA in situ) PMID:21267068
- Srsf1: (TS21, immunohistochemistry) PMID:38200098
- Ntrk2: (TS25, RNA in situ) PMID:8223273
- D16Ertd472e: (TS22, RNA in situ) PMID:14681479
- Casp2: (TS28, RT-PCR)
- Rps6ka2: (TS22, RNA in situ) PMID:14681479
- Ccng1: (TS28, RT-PCR)
- Gabra3: (TS28, RT-PCR)
- Mtpn: (TS22, RNA in situ) PMID:14681479
- Ptprt: (TS22, RNA in situ) PMID:17953485; (TS22, RNA in situ) PMID:14681479
- Plp1: (TS22, RNA in situ) PMID:14681479
- Pcp4l1: (TS28, knock-in reporter) PMID:24194600
- Clybl: (TS22, RNA in situ) PMID:14681479
- Gria2: (TS28, RT-PCR)
- Mtmr6: (TS22, RNA in situ) PMID:14681479
- Nos3 (nitric oxide synthase 3, endothelial cell): (TS28, RT-PCR)
- Acsl4: (TS22, RNA in situ) PMID:14681479
- Cyp26c1: (TS22, RNA in situ) PMID:18561907
- E2f1: (TS20, western) PMID:10853823; (TS28, western) PMID:10853823
- Srebf1: (TS22, RNA in situ) PMID:14681479
- Snai1: (TS19, RT-PCR) PMID:19998061; (TS20, RT-PCR) PMID:19998061
- Mmp23: (TS28, knock-in reporter) PMID:24194600
- Igf2r: (TS21, knock-in reporter) PMID:9076684; (TS25, knock-in reporter) PMID:9076684; 3 more
- Six1: (TS20, RNA in situ) PMID:7720577; (TS23, RNA in situ) PMID:21267068; 1 more
- Tgfb1: (TS20, RT-PCR) PMID:25978185; (TS22, RT-PCR) PMID:25978185; 2 more
- Maf: (TS27, northern) PMID:12381733
- Chi3l1 (chitinase 3 like 1): (TS22, RNA in situ) PMID:14681479
- Isl1: (TS22, RNA in situ) PMID:14681479
- Brca1 (breast cancer 1, early onset): (TS28, RT-PCR)
- Ctps1: (TS22, RNA in situ) PMID:14681479
- Alg2: (TS22, RNA in situ) PMID:14681479
- Gfap: (TS22, RNA in situ) PMID:14681479
- Drd5: (TS28, RT-PCR)
- Mir206 (microRNA 206): (TS20, RNA in situ) PMID:27471470
- Cplx1: (TS23, RNA in situ) PMID:21267068
- Septin7: (TS22, RNA in situ) PMID:14681479
- Bmp4: (TS20, RNA in situ) PMID:19608221; (TS19, knock-in reporter) PMID:12648489; 2 more
- Thsd4: (TS23, RNA in situ) PMID:21267068
- Fgf3: (TS22, RT-PCR) PMID:26748348; (TS20, RT-PCR) PMID:26748348; 2 more
- Mif: (TS22, RNA in situ) PMID:14681479
- Tcf12 (transcription factor 12): (TS22, RNA in situ) PMID:14681479
- Cd47: (TS28, RT-PCR)
- Cd2: (TS28, RT-PCR)
- Vps35 (VPS35 retromer complex component): (TS28, RT-PCR)
- Hrnr: (TS28, northern) PMID:11572870
- Ankrd1: (TS28, knock-in reporter) PMID:24194600; (TS22, RNA in situ) PMID:9278441
- Cops7a: (TS28, knock-in reporter) PMID:24194600
- Zbtb20: (TS22, RNA in situ) PMID:14681479; (TS22, RNA in situ) PMID:17953485
- Ryr1: (TS20, RNA in situ) PMID:9986730; (TS24, RNA in situ) PMID:9986730
- Jag1: (TS20, RNA in situ) PMID:12244550
- Ptgds: (TS22, RNA in situ) PMID:14681479
- Ndufab1: (TS22, RNA in situ) PMID:14681479
- Pafah1b1: (TS22, RNA in situ) PMID:14681479; (TS23, RNA in situ) PMID:21267068
- Basp1: (TS23, immunohistochemistry) PMID:14701728
- Hoxa3: (TS20, RNA in situ) PMID:8101169
- Chgb: (TS23, RNA in situ) PMID:21267068
- Megf6: (TS23, RNA in situ) PMID:21267068
- Coro1a (coronin, actin binding protein 1A): (TS28, knock-in reporter) PMID:24194600
- Bmpr1b: (TS20, RNA in situ) PMID:7750489
- Mars1 (methionine-tRNA synthetase 1): (TS22, RNA in situ) PMID:14681479
- Cldn8: (TS22, RNA in situ) PMID:14681479
- Msx1: (TS19, RNA in situ) PMID:1680043
- Fndc7: (TS28, knock-in reporter) PMID:24194600
- Ptpdc1: (TS28, knock-in reporter) PMID:24194600
- Dnajb5: (TS23, RNA in situ) PMID:21267068
- Arhgap19: (TS28, knock-in reporter) PMID:24194600
- Mbd6: (TS28, knock-in reporter) PMID:24194600
- Notch2: (TS28, RT-PCR); (TS21, RNA in situ) PMID:15882997
- Grin1: (TS22, RNA in situ) PMID:17953485; (TS22, RNA in situ) PMID:14681479
- Otp: (TS22, RNA in situ) PMID:14681479
- Rpp25: (TS22, RNA in situ) PMID:14681479
- Hhip: (TS28, RT-PCR) PMID:31202927
- Cbfb: (TS22, RNA in situ) PMID:14681479
- Nrdc: (TS24, RNA in situ) PMID:9479496
- Camk2a: (TS23, RNA in situ) PMID:21267068
- Ctcf: (TS28, RT-PCR)
- Cetn3: (TS23, RNA in situ) PMID:21267068
- Psat1: (TS22, RNA in situ) PMID:14681479
- Rp9: (TS28, knock-in reporter) PMID:24194600
- Syt13: (TS22, RNA in situ) PMID:14681479; (TS23, RNA in situ) PMID:21267068
- Pde1a: (TS22, RNA in situ) PMID:14681479
- Asb15: (TS28, knock-in reporter) PMID:24194600
- Fzd8: (TS22, RNA in situ) PMID:14681479; (TS22, RNA in situ) PMID:17953485; 1 more
- Mir134: (TS27, RT-PCR) PMID:19264764
- Adsl: (TS22, RNA in situ) PMID:14681479
- P3h4: (TS22, RNA in situ) PMID:14681479
- Urb1: (TS22, RNA in situ) PMID:12466854
- Gpsm1: (TS28, knock-in reporter) PMID:24194600
- Hmgcs1: (TS22, RNA in situ) PMID:14681479
- Glrp1: (TS28, RT-PCR)
- Ndufa13: (TS22, RNA in situ) PMID:14681479
- Adora1: (TS28, RT-PCR)
- Kpna2: (TS22, RNA in situ) PMID:14681479; (TS28, RT-PCR)
- Jak1 (Janus kinase 1): (TS28, RT-PCR)
- Abcc5: (TS22, RNA in situ) PMID:14681479
- Bak1: (TS28, RT-PCR)
- Sgca (sarcoglycan, alpha (dystrophin-associated glycoprotein)): (TS20, RNA in situ) PMID:25091331; (TS25, RNA in situ) PMID:25091331; 2 more
- Adora2b (adenosine A2b receptor): (TS28, RT-PCR)
- Kif15: (TS22, RNA in situ) PMID:14681479
- Shc3: (TS28, RT-PCR)
- Trappc10: (TS22, RNA in situ) PMID:14681479
- Ube3c: (TS28, knock-in reporter) PMID:24194600; (TS22, RNA in situ) PMID:14681479
- Sfrp5: (TS21, RNA in situ) PMID:26483492
- Amd1: (TS22, RNA in situ) PMID:14681479
- Septin6: (TS28, knock-in reporter) PMID:24194600
- Mapk8ip2: (TS22, RNA in situ) PMID:14681479
- Acss1: (TS22, RNA in situ) PMID:14681479
- Shisa4: (TS28, knock-in reporter) PMID:24194600
- Trav7d-6: (TS23, RNA in situ) PMID:21267068
- Ecscr (endothelial cell surface expressed chemotaxis and apoptosis regulator): (TS28, knock-in reporter) PMID:24194600
- Apobec3: (TS22, RNA in situ) PMID:14681479
- Nefl: (TS28, RT-PCR); (TS23, RNA in situ) PMID:21267068
- Cpt1c: (TS22, RNA in situ) PMID:14681479
- Bglap: (TS26, RT-PCR) PMID:25978185; (TS25, RT-PCR) PMID:25978185; 2 more
- Mrln: (TS28, RT-PCR) PMID:25640239
- Mir323: (TS27, RT-PCR) PMID:19264764
- Usp16: (TS22, RNA in situ) PMID:14681479
- Ptges: (TS22, RNA in situ) PMID:14681479
- Ptprm (protein tyrosine phosphatase receptor type M): (TS22, RNA in situ) PMID:14681479
- Nefm: (TS23, immunohistochemistry) PMID:27035151; (TS25, immunohistochemistry) PMID:27035151; 2 more
- Il20rb (interleukin 20 receptor beta): (TS28, knock-in reporter) PMID:24194600
- Gfod2 (glucose-fructose oxidoreductase domain containing 2): (TS23, RNA in situ) PMID:21267068
- Sorbs1: (TS23, RNA in situ) PMID:21267068
- Hspa4l: (TS28, RT-PCR)
- Cux1: (TS23, immunohistochemistry) PMID:1363085; (TS22, RNA in situ) PMID:14681479
- Efna5: (TS22, RNA in situ) PMID:14681479
- Src: (TS28, RT-PCR)
- Unc5b: (TS23, RNA in situ) PMID:21267068
- Dvl2: (TS28, RT-PCR)
- Mapk1: (TS21, western) PMID:42060361; (TS21, immunohistochemistry) PMID:42060361; 3 more
- Panx2: (TS28, RT-PCR) PMID:31202927
- Cebpz (CCAAT/enhancer binding protein zeta): (TS28, RT-PCR)
- Pappa2: (TS22, RNA in situ) PMID:14681479
- Col23a1: (TS22, RNA in situ) PMID:16728390; (TS26, immunohistochemistry) PMID:16728390
- Sdk2: (TS23, RNA in situ) PMID:21267068
- Cma1 (chymase 1, mast cell): (TS26, RNA in situ) PMID:16777228
- Tnnt1: (TS21, RNA in situ) PMID:11331973; (TS24, RNA in situ) PMID:11331973
- Twf1: (TS22, RNA in situ) PMID:14681479
- Mknk1: (TS22, RNA in situ) PMID:14681479
- Limk1: (TS28, RT-PCR)
- Slc1a3: (TS23, RNA in situ) PMID:21267068
- Ccna2: (TS22, RNA in situ) PMID:14681479; (TS28, RT-PCR)
- Eps8l1: (TS28, knock-in reporter) PMID:24194600
- Dnajc3: (TS28, RT-PCR)
- Kcnj12: (TS28, RT-PCR)
- Ivl: (TS27, RT-PCR) PMID:27287879
- Chst2 (carbohydrate sulfotransferase 2): (TS22, RNA in situ) PMID:14681479
- Dpp8 (dipeptidylpeptidase 8): (TS25, RNA in situ) PMID:19581630
- Klf3: (TS28, RT-PCR)
- Vps26c: (TS22, RNA in situ) PMID:14681479; (TS22, RNA in situ) PMID:12466854
- Plch2 (phospholipase C, eta 2): (TS22, RNA in situ) PMID:14681479
- Esrrg: (TS28, RT-PCR)
- Hsd11b1 (hydroxysteroid 11-beta dehydrogenase 1): (TS22, RNA in situ) PMID:14681479
- Hk3: (TS22, RNA in situ) PMID:17626619
- Cthrc1: (TS22, RNA in situ) PMID:16678498; (TS23, RNA in situ) PMID:21267068
- Ube2j1: (TS28, knock-in reporter) PMID:24194600
- Rras: (TS28, RT-PCR)
- Krtap3-2: (TS28, RT-PCR) PMID:15454262; (TS26, RT-PCR) PMID:15454262; 1 more
- Hmga1: (TS22, RNA in situ) PMID:8957086
- Trp63: (TS28, RT-PCR) PMID:18256694
- Tsg101: (TS28, RT-PCR)
- Trib2: (TS22, knock-in reporter) PMID:18593568

Structure: tongue
Identifier: EMAPA:17185
Parent terms: part of pharynx; part of gustatory system
Child terms with annotated genes: lingual swelling (12); occipital myotome (6); tongue epithelium (295); tongue mesenchyme (116); tongue muscle (453); intermolar eminence (13); median fibrous septum (1); frenulum (12); tongue papillae (90); taste bud (24); tongue vascular element (3); tongue papillary placode (11); tongue anterior part (9)
